positive regulation of epithelial tube formation
Rattus norvegicus, Gene Ontology annotations

Any process that activates or increases the frequency, rate or extent of epithelial tube formation.

Identifier: GO:1905278
Synonyms: up regulation of epithelial tube formation; up-regulation of epithelial tube formation; upregulation of epithelial tube formation
Parent terms: is a positive regulation of multicellular organismal process; is a regulation of epithelial tube formation; is a positive regulation of morphogenesis of an epithelium
Regulates: positively regulates epithelial tube formation
Child terms with annotated genes: positive regulation of ureteric bud formation (4)
Aspect: biological process
Evidence codes: IEA electronic annotation; ISO sequence orthology

Genes annotated directly (5):
- Egf (epidermal growth factor): involved in, ISO
- Fgf2 (fibroblast growth factor 2): involved in, IEA; ISO
- Mmrn2 (multimerin 2): involved in, IEA; ISO
- Pik3cd (phosphatidylinositol-4,5-bisphosphate 3-kinase, catalytic subunit delta): involved in, IEA; ISO
- Vegfa (vascular endothelial growth factor A): involved in, ISO

Further genes annotated to more specific terms (4):
Gdnf Six1 Six4 Gata3
